# detection of mechanical stimulus involved in sensory perception of sound

Organism: Rattus norvegicus
Source: Gene Ontology annotations
Aspect: biological process
Evidence codes: IBA biological aspect of ancestor; IEA electronic annotation; ISO sequence orthology; ISS sequence or structural similarity

The series of events involved in the perception of sound vibration in which the vibration is received and converted into a molecular signal.

Genes annotated directly (6):
- Chrna10 (cholinergic receptor nicotinic alpha 10 subunit): involved in, IBA
- Hpn (hepsin): involved in, ISS; ISO
- Ptprq (protein tyrosine phosphatase, receptor type, Q): acts upstream of or within, ISO | involved in, IBA
- Tmc1 (transmembrane channel-like 1): acts upstream of or within, ISO | involved in, IBA; ISO
- Tmc2 (transmembrane channel-like 2): acts upstream of or within, ISO | involved in, IBA; IEA; ISO
- Whrn (whirlin): involved in, ISS; ISO

Genes annotated directly: acts upstream of or within, ISO (12):
Chrna9, Atp2b2, Adgrv1, Slc12a2, Pjvk, Myc, Pcdh15, Mkks, Strc, Lhfpl5, Pdzd7, Sox2

Genes annotated directly: involved in, ISO (4):
- Kit (KIT proto-oncogene receptor tyrosine kinase)
- Kcnq1 (potassium voltage-gated channel subfamily Q member 1)
- Col11a1 (collagen type XI alpha 1 chain)
- Rest (RE1-silencing transcription factor)

Identifier: GO:0050910
Synonyms: detection of sound; hearing, sensory transduction of sound; perception of sound, detection of mechanical stimulus; perception of sound, sensory detection of mechanical stimulus; perception of sound, sensory transduction of mechanical stimulus; sensory detection of mechanical stimulus during perception of sound
Parent terms: is a nervous system process; is a detection of mechanical stimulus involved in sensory perception; part of sensory perception of sound
